# Eosin blue

Organism: Homo sapiens
Source: Probes & Drugs

Targets (13):
- ALDH1A1 (aldehyde dehydrogenase 1 family member A1): biochemical pActivity 4.6
- BRCA1 (BRCA1 DNA repair associated): biochemical pActivity 4.95
- CASP1 (caspase 1): biochemical pActivity 4.4
- CYP3A4 (cytochrome P450 family 3 subfamily A member 4): biochemical pActivity 4.7
- HIF1A (hypoxia inducible factor 1 subunit alpha): biochemical pActivity 4.5
- HPGD (15-hydroxyprostaglandin dehydrogenase): biochemical pActivity 4.9
- HSD17B10 (hydroxysteroid 17-beta dehydrogenase 10): biochemical pActivity 5.0
- IMPA1 (inositol monophosphatase 1): biochemical pActivity 4.95
- LEF: biochemical pActivity 4.8
- MAPK1 (mitogen-activated protein kinase 1): biochemical pActivity 4.7
- RECQL (RecQ like helicase): biochemical pActivity 5.3
- THRB (thyroid hormone receptor beta): biochemical pActivity 5.8
- TSHR (thyroid stimulating hormone receptor): biochemical pActivity 4.8
